neurotransmitter receptor transport, postsynaptic endosome to lysosome
Canis lupus familiaris, Gene Ontology annotations

The directed movement of neurotransmitter receptor from the postsynaptic endosome in tranpsort vesicles to the lysosome for degradation.

Identifier: GO:0098943
Parent terms: is a intracellular protein transport; is a endosome to lysosome transport; is a protein localization to lysosome; is a establishment of protein localization to vacuole; is a neurotransmitter receptor transport
Aspect: biological process
Evidence codes: IEA electronic annotation

Genes annotated directly: involved in, IEA (7):
- AP3D1 (adaptor related protein complex 3 subunit delta 1)
- CACNG2 (calcium voltage-gated channel auxiliary subunit gamma 2)
- CACNG3 (calcium voltage-gated channel auxiliary subunit gamma 3)
- CACNG4 (calcium voltage-gated channel auxiliary subunit gamma 4)
- CACNG5 (calcium voltage-gated channel auxiliary subunit gamma 5)
- CACNG7 (calcium voltage-gated channel auxiliary subunit gamma 7)
- CACNG8 (calcium voltage-gated channel auxiliary subunit gamma 8)
